microvesicle
Gallus gallus, Gene Ontology annotations

An extracellular vesicle released from the plasma membrane and ranging in size from about 100 nm to 1000 nm.

Identifier: GO:1990742
Synonyms: ectosome; extracellular microvesicle
Parent terms: is a extracellular vesicle
Aspect: cellular component
Evidence codes: IEA electronic annotation

Genes annotated directly (5):
- AP3D1 (adaptor related protein complex 3 delta 1 subunit): is active in, IEA
- BLOC1S5 (biogenesis of lysosomal organelles complex 1 subunit 5): is active in, IEA
- BLOC1S6 (biogenesis of lysosomal organelles complex 1 subunit 6): is active in, IEA
- SLC30A3 (solute carrier family 30 member 3): is active in, IEA | located in, IEA
- SYT4 (synaptotagmin 4): located in, IEA
